Organism: Canis lupus familiaris
Source: Gene Ontology annotations
Aspect: cellular component
Further genes annotated only to more specific terms: 1117
Evidence codes: IEA electronic annotation

Genes annotated directly (2):
- LPCAT2 (lysophosphatidylcholine acyltransferase 2): located in, IEA
- PLD1 (phospholipase D1): located in, IEA

GO term: organelle subcompartment
A compartment that consists of a lumen and an enclosing membrane, and is part of an organelle.
Identifier: GO:0031984
Synonyms: suborganelle compartment
Parent terms: is a cellular anatomical structure; part of membrane-bounded organelle; part of intracellular organelle
Child terms with annotated genes: Golgi apparatus subcompartment (257); endoplasmic reticulum subcompartment (882)
